sandhoff disease
Homo sapiens, Harmonizome dataset DISEASES Text-mining Gene-Disease Association Evidence Scores

OMIM mapping confirmed by DO. [SN]. (Human Disease Ontology, DOID_3323)

Set type: disease
Association: gene-disease associations from automated text-mining of biomedical literature
Measurement: association by text-mining

Genes (47):
HEXB, HEXA, GM2A, ETFA, HEXD, CTSA, SHD, INTS5, ENC1, UGCG, GLB1, GAA, NPC1, SNCB, GBA2, GCNT4, GBA1, IGF2R, GCNT1, ENGASE, IDS, MPI, ARSH, GCNT2, LAMP1,
ASAH1, AIF1, PSAP, CCL3, NAGLU, APTX, NAGA, KIF11, PTGDS, MBTPS1, UBC, RPS27A, GALNS, UBB, NPC2, SYN1, NCR3, SPHK1, MRC1, PHEX, CHIT1, CCL21
